# methylenetetrahydrofolate reductase [NAD(P)H] activity

Organism: Danio rerio
Source: Gene Ontology annotations
Aspect: molecular function
Evidence codes: IBA biological aspect of ancestor; IEA electronic annotation

Catalysis of the reaction: (6S)-5-methyl-5,6,7,8-tetrahydrofolate + NAD(P)+ = (6R)-5,10-methylene-5,6,7,8-tetrahydrofolate + NAD(P)H + H+.

Genes annotated directly (1):
- mthfr (methylenetetrahydrofolate reductase (NAD(P)H)): enables, IEA; IBA

Identifier: GO:0004489
Synonyms: 5,10-methylenetetrahydrofolate reductase (FADH) activity; 5,10-methylenetetrahydrofolate reductase (FADH2) activity
Parent terms: is a oxidoreductase activity, acting on the CH-NH group of donors, NAD or NADP as acceptor
Child terms with annotated genes: methylenetetrahydrofolate reductase (NADPH) activity (1)
